Organism: Rattus norvegicus
Source: miEAA, GO Annotations indirect mature

microRNAs (3):
rno-miR-133a-5p rno-miR-125b-5p rno-miR-141-3p

microRNA set: ossification involved in bone maturation (GO:0043931)
